Regulation of endogenous retroelements by the Human Silencing Hub (HUSH) complex
Rattus norvegicus, Reactome, Enrichment Map gene sets

Identifier: R-RNO-9843970.1
Note: members projected from human orthologs

Genes (24):
ENSRNOG00000066901, H2bc12, ENSRNOG00000062927, H4c1, H2bc1, H2ac4, Hist1h2bo, H2az2, Hist1h2bq, H3f3b, H3c15, H2ax, Morc2, Tasor, H2aj, H2bc27, Pphln1, H2ab2, H2ac10, Setdb1, Atf7ip, H2ac18, Hist1h2bc, Mphosph8
